# 2-succinyl-5-enolpyruvyl-6-hydroxy-3-cyclohexene-1-carboxylic-acid synthase activity

Organism: Escherichia coli K-12
Source: Gene Ontology annotations
Aspect: molecular function
Evidence codes: IBA biological aspect of ancestor; IDA direct assay; IEA electronic annotation

Catalysis of the reaction: 2-oxoglutarate + H+ + isochorismate = 5-enolpyruvoyl-6-hydroxy-2-succinyl-cyclohex-3-ene-1-carboxylate + CO2.

Genes annotated directly (1):
- menD (2-succinyl-5-enolpyruvyl-6-hydroxy-3-cyclohexene-1-carboxylate synthase): enables, IDA PMID:17760421; IEA; IBA

Identifier: GO:0070204
Parent terms: is a transketolase or transaldolase activity
